positive regulation of long-chain fatty acid import into cell
Homo sapiens, Gene Ontology annotations

Any process that activates or increases the frequency, rate or extent of long-chain fatty acid import into a cell.

Identifier: GO:0140214
Parent terms: is a regulation of long-chain fatty acid import into cell; is a positive regulation of fatty acid transport
Regulates: positively regulates long-chain fatty acid import into cell
Child terms with annotated genes: positive regulation of long-chain fatty acid import across plasma membrane (2)
Aspect: biological process
Evidence codes: IEA electronic annotation; ISS sequence or structural similarity

Genes annotated directly (1):
- FABP3 (fatty acid binding protein 3): involved in, IEA; ISS (occurs in heart) PMID:10224224

Further genes annotated to more specific terms (2):
ACSL1, ACSL5
